Phenotype: rudimentary gonad
Species: Caenorhabditis elegans
Database: WormBase phenotype annotations
Description: Animals have very few or no germline nuclei and gonad arms that are very small or missing.
Identifier: WBPhenotype:0001825
Parent terms: is a gonad morphology variant

Genes whose perturbation gives this phenotype (10):
- tofu-7 (K Homology domain-containing protein): (RNAi) WBPaper00005486
- npp-1 (Nucleoporin Nup54 alpha-helical domain-containing protein): (RNAi) WBPaper00005486
- K07F5.12 (Transmembrane protein 144 homolog): (RNAi) WBPaper00005486
- ruvb-2 (RuvB-like 2): (RNAi) WBPaper00005486
- rfc-1 (Replication factor C subunit 1): (RNAi) WBPaper00005486
- kbp-3 (Kinetochore-binding protein 3): (RNAi) WBPaper00005486
- uvs-1 (UV-stimulated scaffold protein A homolog): (RNAi) WBPaper00005486
- T12F5.2 (RING-type domain-containing protein): (RNAi) WBPaper00005486
- T08D2.5 (ING domain-containing protein): (RNAi) WBPaper00005486
- tbc-2 (PH domain-containing protein): (RNAi) WBPaper00005486
